# mmu-miR-361-5p

Organism: Mus musculus
Source: DIANA-TarBase v9

Targets supported by HITS-CLIP (708):
1110002E22Rik, 3425401B19Rik, Abcb1b, Abcc1, Abr, Abt1, Acadvl, Acbd3, Acsl4, Acss1, Actb, Adgre1, Adhfe1, Adipor1, Adnp, Afg1l, Aftph, Agps, Ahnak, Akap6, Akirin1, Akna, Akr1a1, Akr1c14, Alg14,
Amer1, Ank1, Ankrd17, Ankrd52, Anxa4, Anxa5, Apbb1ip, App, Appbp2, Arfgef1, Arhgap12, Arhgef18, Arid1a, Arid4a, Arid4b, Arl8b, Armh3, Arpc5, Arrb1, Asap1, Asb15, Ascc3, Ash1l, Asxl1, Asxl2,
Atg2b, Atp2b1, Atp5f1b, Atp6v0e, Atp6v1e1, Atp8b4, Atrx, Atxn2, Auh, Azin1, B230219D22Rik, B2m, Baz1a, Baz1b, Bbx, Bcorl1, Bend4, Bin3, Birc6, Blcap, Bltp1, Bltp2, Bod1l, Borcs6, Bpnt2,
Brd1, Btaf1, Cadm1, Calcrl, Calm3, Camk1d, Camk2d, Camsap1, Camsap2, Cap1, Casq2, Cat, Cbfa2t2, Cbll1, Ccdc186, Ccdc47, Ccdc6, Ccdc88a, Ccnd1, Ccnl1, Ccnt1, Ccnt2, Ccny, Cct5, Cd164,
Cd86, Cdc14b, Cdc37, Cdc37l1, Cdk14, Cdk19, Cdk6, Cdk8, Cdkn1b, Cdkn1c, Cds1, Celf2, Cenpe, Cep170, Cep350, Chd7, Cic, Ckap5, Clasp1, Clec16a, Clic4, Clip1, Clock, Cltc, Cluh,
Cnot6, Cnot6l, Cnot7, Col12a1, Col4a1, Coq6, Coxfa4, Cpd, Cpeb4, Cpt1b, Creb5, Crebbp, Crebrf, Cse1l, Ctps1, Ctsb, Ctsc, Cul4a, Cux1, Cyth4, D5Ertd579e, Dab2, Dcaf12, Dcaf6, Ddhd2,
Ddx3x, Ddx5, Degs1, Dennd10, Dennd4c, Dennd5a, Dglucy, Dhx36, Diaph2, Dicer1, Dido1, Dip2c, Dipk2a, Dmtf1, Dmxl1, Dnaja2, Dnajb11, Dnajc10, Dnajc13, Dnajc7, Dr1, Dse, Dst, Dusp7, Dync1h1,
E2f8, Eaf1, Ecsit, Edc4, Ednrb, Ei24, Eid1, Eif4a2, Eif4e2, Eif4ebp2, Eif4g2, Eif5b, Elavl1, Elmo1, Entpd7, Epb41l1, Epc1, Epc2, Epha4, Eps15, Etfdh, Ets2, Exoc8, Fam114a1, Fam120a,
Fam168b, Fam234b, Fam76b, Far1, Fbxl3, Fbxo33, Fcho2, Fem1a, Fgfrl1, Fhod3, Fign, Filip1, Flna, Flvcr1, Fmn1, Fmnl1, Fndc3a, Fndc3b, Fnip1, Fnip2, Focad, Foxk2, Foxo3, Foxp1, Frs2,
Fsd1l, Ftl1-ps2, Fto, Fubp1, Furin, G3bp1, Ganab, Garre1, Gas2l3, Gata6, Gdf15, Glg1, Gm20538, Gm20604, Gm38431, Gm44502, Gm5431, Gmppa, Gmps, Golga4, Golph3, Gorasp2, Gosr1, Got1, Gripap1,
H2-D1, H3f3b, Hacd3, Hapstr1, Hba-a1, Hdac3, Hdac5, Hdgfl2, Hectd1, Hectd4, Herc2, Herc4, Hgsnat, Hif1a, Hipk1, Hipk2, Hipk3, Hjurp, Hmga2, Hmox1, Hnrnpk, Hnrnpu, Hspa4, Hspa5, Huwe1,
Ice1, Idh1, Ifi44, Igfbp7, Ikzf2, Il6ra, Immt, Inpp5d, Inpp5j, Ints2, Ints3, Ints4, Ints8, Irak1, Ireb2, Irs2, Itga1, Itga8, Itgav, Ivns1abp, Jade2, Jmjd1c, Jun, Kansl1, Kat6a,
Kdm2a, Kdm3b, Kdm5c, Kdm7a, Kif1b, Kitl, Klf10, Klf13, Klf4, Klf6, Klhdc10, Klhl24, Kpna3, Kpna4, Kpnb1, Kras, Lamb2, Lars1, Lhpp, Limch1, Lmnb2, Lmo7, Lnpep, Lpin1, Lrif1,
Lrp1, Lrp6, Luc7l3, M6pr, Macf1, Macir, Maged1, Malt1, Map1a, Map3k1, Map3k7, Mapk1, Mapkapk3, Mapre2, Marchf6, Mark3, Matr3, Mbnl2, Mbp, Mcam, Mcl1, Mcm4, Mdn1, Med13, Med13l,
Med23, Mef2c, Mef2d, Memo1, Metap2, Mex3c, Mfsd11, Mgat5, Mib1, Midn, Mier1, Mindy2, Mmadhc, Moap1, Mob1b, Mob3c, Mpdz, Mpeg1, Mrpl1, Mrpl24, Mrps31, Msl1, Msrb3, Mtmr14, Mtor,
Mtpap, Mtpn, Mvp, Mydgf, Myh9, Mylip, Myo1f, Myo5a, Myom1, Myom2, N4bp2l1, Naa25, Nampt, Nbeal1, Nbr1, Nceh1, Ndfip2, Ndrg2, Ndufaf6, Ndufb5, Ndufb8, Ndufs3, Nek9, Nelfb, Neurl3,
Nfat5, Nif3l1, Nipa1, Noct, Nop56, Npat, Npm1, Nr1d2, Nrap, Nrp2, Nsd1, Nsd3, Nsf, Nufip2, Numa1, Nup153, Nup37, Nvl, Oasl2, Oga, Ogdh, Osbpl8, Otud1, Otud6b, Oxsr1,
Pabpc1, Pacc1, Pafah1b1, Pakap, Pan3, Pank2, Papola, Papolg, Patz1, Paxbp1, Pcca, Pcdh7, Pcf11, Pcnt, Pcx, Pdcd2l, Pde4b, Pdk1, Pdk4, Pdlim5, Pepd, Pfkm, Pfkp, Pgd, Pgls,
Phc1, Phka1, Phka2, Phldb1, Phrf1, Picalm, Pkd1, Pkn2, Pkp2, Plau, Plcb2, Pld1, Plec, Plekha3, Plekhg3, Plk2, Pls3, Pmp22, Polr2a, Pou2f1, Ppip5k1, Ppme1, Ppp1r13l, Ppp1r3a, Prex1,
Proser1, Prpf19, Prpf8, Prrc2c, Psap, Pskh1, Psmc4, Ptch1, Ptov1, Ptp4a2, Ptpn12, Ptpre, Ptprj, Puf60, Pum2, Purb, Qki, R3hdm1, Rab1a, Rab6a, Rad21, Ralbp1, Ralgapa1, Ralgapa2, Ralgapb,
Ralgps1, Ran, Ranbp2, Rap1gds1, Rapgef1, Rapgef5, Raph1, Rassf8, Raver1, Rbbp6, Rbbp7, Rbbp8, Rbl2, Rbm14, Rbm24, Rbm27, Rbms1, Rbpj, Rbpms, Rc3h2, Reep3, Rere, Retreg1, Rev1, Rexo1,
Rfc4, Rhbdf2, Rhoa, Rigi, Riok3, Rlim, Rmnd5a, Rnd3, Rnf111, Rnf13, Rnf214, Rnf41, Rnpepl1, Ro60, Rps6ka3, Rptor, Rraga, Rragc, Rreb1, Rsbn1l, Sack1f, Samd8, Sars1, Sash1, Sbno1,
Sccpdh, Sdcbp, Sdha, Sec63, Secisbp2l, Sel1l, Sema7a, Senp1, Sesn1, Setdb1, Sf3b1, Sfpq, Sgk3, Sgms1, Sh3pxd2b, Shmt2, Sik1, Sipa1l2, Skap2, Skil, Slc12a2, Slc16a1, Slc23a2, Slc27a1, Slc35a5,
Slc35b2, Slc35b4, Slc38a2, Slc7a1, Slc7a8, Slc9a6, Slf1, Slfn5, Smad2, Smc3, Smchd1, Smg7, Snx2, Snx6, Soat1, Sorbs2, Sp1, Spcs2, Spen, Sppl3, Srcap, Srgap2, Srsf7, Stat2, Stk4,
Stx3, Svil, Syngr1, Syvn1, Taf4, Tagln, Tanc2, Tank, Taok1, Tbc1d23, Tbc1d9b, Tcf12, Tdg, Tet2, Tex2, Tgfbr1, Thrap3, Thsd1, Thsd7a, Tlr7, Tm9sf1, Tmem120a, Tmem131, Tmem168, Tmem170b,
Tmem245, Tmem268, Tmem65, Tmem87a, Tmub2, Tnrc6a, Tns3, Tollip, Tomm70a, Top2a, Topors, Tpm2, Tpm3, Tpr, Tram1, Trappc8, Trim72, Trip12, Trir, Trpc4ap, Trpm7, Trub1, Tsc2, Ttc21b, Ttn,
Txlnb, Uba5, Ubap1, Ube2j1, Ube4a, Ubr2, Ubr5, Ulk2, Unc45b, Uqcrc1, Uqcrc2, Usp10, Usp19, Usp20, Usp31, Usp34, Usp9x, Uty, Vapb, Vegfb, Virma, Vps13a, Vps13c, Vps26a, Vps33a,
Vps4b, Vwa8, Wac, Wapl, Washc5, Wdfy3, Wdr1, Wnk1, Wwp1, Xirp2, Xpo5, Xpr1, Yap1, Ywhab, Zbtb20, Zbtb5, Zc3h12c, Zcchc8, Zdhhc3, Zdhhc5, Zeb1, Zeb2, Zfp207, Zfp367, Zfp512,
Zfp652, Zfp827, Zfp91, Zmat3, Zmiz1, Zmpste24, Zmym5, Znfx1

Targets supported by HITS-CLIP, qCLASH (2):
- Spred1 (sprouty protein with EVH-1 domain 1, related sequence)
- Psmb7 (proteasome (prosome, macropain) subunit, beta type 7)

Targets supported by qCLASH (16):
- Aco2 (aconitase 2, mitochondrial)
- Acox1 (acyl-Coenzyme A oxidase 1, palmitoyl)
- Ap4e1 (adaptor-related protein complex AP-4, epsilon 1)
- Chpf2 (chondroitin polymerizing factor 2)
- Derl1 (Der1-like domain family, member 1)
- Efr3a (EFR3 homolog A)
- Eif2b1 (eukaryotic translation initiation factor 2B, subunit alpha)
- Ipo7 (importin 7)
- Noa1 (nitric oxide associated 1)
- Ppie (peptidylprolyl isomerase E (cyclophilin E))
- Psmg4 (proteasome (prosome, macropain) assembly chaperone 4)
- Rab8a (RAB8A, member RAS oncogene family)
- Slc7a11 (solute carrier family 7 (cationic amino acid transporter, y+ system), member 11)
- Sumf1 (sulfatase modifying factor 1)
- Tmem127 (transmembrane protein 127)
- Uba6 (ubiquitin-like modifier activating enzyme 6)
